GO term: cell leading edge
Species: Canis lupus familiaris
Database: Gene Ontology annotations
Description: The area of a motile cell closest to the direction of movement.
Identifier: GO:0031252
Synonyms: front of cell; leading edge of cell
Parent terms: is a cellular anatomical structure
Child terms with annotated genes: ruffle (120); lamellipodium (143); leading edge membrane (116); leading edge of lamellipodium (2)
Aspect: cellular component
Evidence codes: IBA biological aspect of ancestor; IDA direct assay; IEA electronic annotation; ISS sequence or structural similarity

Genes annotated directly (7):
- CD2AP (CD2 associated protein): is active in, IBA | located in, IEA
- DOCK8 (dedicator of cytokinesis 8): is active in, IBA | located in, IEA
- DPP9 (dipeptidyl peptidase 9): part of, IEA
- MYH9 (myosin heavy chain 9): located in, IEA; ISS
- OCLN (occludin): located in, IDA (part of kidney epithelial cell; exists during epithelial cell migration) PMID:20152177
- PATJ (PATJ crumbs cell polarity complex component): located in, IDA (part of kidney epithelial cell; exists during epithelial cell migration) PMID:20152177
- SHTN1 (shootin 1): is active in, IBA | located in, IEA

Genes annotated directly: located in, IEA (24):
- ABI1 (abl interactor 1)
- ABL1 (ABL proto-oncogene 1, non-receptor tyrosine kinase)
- ARHGAP1 (Rho GTPase activating protein 1)
- CADM4 (cell adhesion molecule 4)
- CAPRIN1 (cell cycle associated protein 1)
- CARMIL1 (capping protein regulator and myosin 1 linker 1)
- CCDC88A (coiled-coil domain containing 88A)
- CDC42BPG (CDC42 binding protein kinase gamma)
- CORO1A (coronin 1A)
- DCTN1 (dynactin subunit 1)
- DUOX1 (dual oxidase 1)
- FSCN1 (fascin actin-bundling protein 1)
- GBF1 (golgi brefeldin A resistant guanine nucleotide exchange factor 1)
- HDAC6 (histone deacetylase 6)
- IQGAP1 (IQ motif containing GTPase activating protein 1)
- IQGAP2 (IQ motif containing GTPase activating protein 2)
- KDF1 (keratinocyte differentiation factor 1)
- LDB1 (LIM domain binding 1)
- NDEL1 (nudE neurodevelopment protein 1 like 1)
- PHLDB2 (pleckstrin homology like domain family B member 2)
- RAPH1 (Ras association (RalGDS/AF-6) and pleckstrin homology domains 1)
- SH3BP1 (SH3 domain binding protein 1)
- STON1 (stonin 1)
- TUBG1 (tubulin, gamma 1)

Further genes annotated to more specific terms (252):
A0A8I3NVG1, A0A8I3P5T9, A0A8I3P9Q7, A0A8I3PC87, A0A8I3PSU8, A0A8I3RZD0, ABI2, ABI3, ABITRAM, ABLIM1, ABLIM3, ADGRE2, ADGRV1, AIF1, AIF1L, AKAP5, ALS2, AMOT, ANGPTL3, ANKRD28, ANTXR1, APBB1, APC, APC2, APPL1,
APPL2, ARAP1, ARHGAP18, ARHGAP31, ARHGAP44, ARHGEF2, ARHGEF4, ARHGEF6, ARHGEF7, ARPC3, ARPC5, ASAP3, ATP6AP2, ATP6V1B2, AVIL, BAIAP2, C2CD5, CAPG, CARMIL2, CARMIL3, CD44, CDC42, CDC42BPA, CDC42BPB, CDH1,
CDH2, CDK5, CDK6, CHRNA7, CIB1, CIB2, CIB3, CLCN2, CLRN1, CNTNAP2, COBL, CORO1C, CSPG4, CTNNA2, CTNNB1, CTTN, CYTH3, DAG1, DAGLA, DBNL, DGKZ, DIAPH1, DLC1, DPP4, EGFR,
ENAH, EPB41L5, EPHA2, EPS8, EPS8L1, EPS8L2, EPS8L3, ERBB2, EVL, EZR, FAM107A, FAM89B, FAP, FER, FGD1, FGD2, FGR, FRMD4B, FSCN3, GABRA1, GABRA2, GABRA3, GABRA4, GABRA5, GABRE,
GABRG1, GABRG2, GABRG3, GPER1, GRIA1, HIP1R, ICAM5, IGF2BP1, ILK, INPP5J, INPP5K, INPPL1, ITGA5, ITGAV, ITGB1, ITGB1BP1, ITGB3, JCAD, KCNA2, KCNB1, KCNC1, KCNC2, KCNC3, KCNC4, KCNN4,
KIF18A, KITLG, KPTN, LAMP5, LIMA1, LIMK1, LOC102153978, LOC102154266, LOC119866928, LOC119867035, LOC403934, LOC484897, MACF1, MEFV, MKLN1, MTM1, MTMR14, MTMR9, MTSS2, MYADM, MYLK, MYO10, MYO1C, MYO1G, MYO6,
MYO9B, NCKAP1, NEDD9, NF2, NHERF1, NME2, NRADD, NRBP1, P4HB, PACSIN1, PACSIN2, PALLD, PARVB, PDGFRB, PDLIM4, PDPN, PDXP, PEAR1, PHACTR4, PHPT1, PIP5K1A, PKD2, PKHD1L1, PKN2, PLA2G4F,
PLCE1, PLCG1, PLCG2, PLEK2, PLEKHH2, PLEKHO1, PLXND1, PODXL, PPP1R9B, PPP6R1, PSD, PSD2, PSD3, PSD4, PSTPIP1, PTK2B, PTPN13, PTPRJ, RAB13, RAB22A, RAB40B, RAB5A, RAC1, RAC2, RAP2A,
RAPGEF3, RASA1, RASGRP2, RHOA, RINL, RIPOR2, ROCK1, RPS3, SAMSN1, SCRIB, SCYL3, SGCE, SH2B2, SH3BGRL3, SH3RF1, SH3YL1, SHISA6, SHISA7, SHISA8, SHISA9, SLC39A6, SNX1, SNX2, SNX9, SPEF1,
SPRY2, SRGAP2, STMN2, STX2, STX4, SWAP70, SYNE2, SYNJ2, TESC, THEM4, TLN1, TLN2, TLR4, TNFRSF12A, TRPC2, TRPM7, TRPV1, TSC1, TUBB3, TWF2, USH2A, VASP, VIL1, WASF1, WASF2,
WASF3, WWC1
